GOBP_CARDIAC_EPITHELIAL_TO_MESENCHYMAL_TRANSITION
Homo sapiens, MSigDB 2026.2.Hs, GO biological process

cardiac epithelial to mesenchymal transition

Exact source: GO:0060317

Members (29):
- EFNA1 (ephrin A1)
- ENG (endoglin)
- HEY1 (hes related family bHLH transcription factor with YRPW motif 1)
- EMP2 (epithelial membrane protein 2)
- BMP2 (bone morphogenetic protein 2)
- HEYL (hes related family bHLH transcription factor with YRPW motif like)
- TGFBR3 (transforming growth factor beta receptor 3)
- PDCD4 (programmed cell death 4)
- HAS2 (hyaluronan synthase 2)
- OLFM1 (olfactomedin 1)
- MIR19A (microRNA 19a)
- JAG1 (jagged canonical Notch ligand 1)
- HEY2 (hes related family bHLH transcription factor with YRPW motif 2)
- NOG (noggin)
- NOTCH1 (notch receptor 1)
- SMAD4 (SMAD family member 4)
- TBX3 (T-box transcription factor 3)
- MIR19B1 (microRNA 19b-1)
- TGFBR1 (transforming growth factor beta receptor 1)
- ACVR1 (activin A receptor type 1)
- TWIST1 (twist family bHLH transcription factor 1)
- SNAI1 (snail family transcriptional repressor 1)
- SPRY1 (sprouty RTK signaling antagonist 1)
- FGF8 (fibroblast growth factor 8)
- RBPJ (recombination signal binding protein for immunoglobulin kappa J region)
- SNAI2 (snail family transcriptional repressor 2)
- TGFBR2 (transforming growth factor beta receptor 2)
- MIR21 (microRNA 21)
- TGFB2 (transforming growth factor beta 2)
